Organism: Homo sapiens
Source: ChEA3 tissue library, heart
Content: genes co-expressed with the factor in samples of this tissue

Co-expressed genes (300):
PPRC1, FOSL1, ZBTB2, ELF4, C3orf52, ZNF878, CLCF1, TDG, PISD, NRBF2, NOCT, PNO1, NIP7, ATF4, PLAUR, SPRING1, NT5C2, CNN3, USP36, SNX30, LRRC8A, LIF, DCAF13, JOSD1, PIGW,
SLC71A1, PPP3R1, FMNL2, ZNF317, PRPF38B, CEBPG, XBP1, SEC24A, PRRC1, CEACAM19, ITPR3, UCK2, CDKN1A, CDV3, WTAP, QSOX2, WDR43, TWNK, YARS1, SDAD1, TGIF1, ZFP69B, TES, SRPK2, MMP19,
PTPN1, DDX27, SPRED2, GLA, MTHFD2, SARS1, ENAH, GAREM2, CRY1, ICAM1, DDX21, CCL2, STX3, CEMIP2, PLK3, NFKB2, DNAH17, LIMK2, ARC, DDX31, TSHZ3, TSR1, TEAD4, S100A11, NEU1,
ACTG1, DDX47, ASXL1, MYC, SCRN1, DRC9, RP4-756H11.5, EML4, SBNO2, DLG5, ETF1, IARS1, EPS8L2, NOP2, SLC3A2, BYSL, ZNF165, SESN2, FTL, F2RL1, POLR3D, SNAI1, KSR1, CDK5R1, PPP1R18,
STT3A, CARS1, ZNF202, BTG3, MEX3C, SLC36A1, CTAGE8, UTP25, NOC3L, MTMR11, WWC2, PRKCI, TMEM216, XPOT, DESI2, TBC1D22B, LTV1, ACTN4, ADPRM, ZNF263, AZI2, BFAR, EEIG1, MTMR2, ZUP1,
RPS12, RND1, KIF3B, NDEL1, CWC25, SLC7A5, CTPS1, EIF5, NIPA2, ZNF146, RBM22, CDC42SE1, RAB13, RIOK1, LRRC42, SPHK1, CALCA, KYAT3, ZYX, E2F3, DNAJC2, NOM1, PCK2, NOLC1, RBM7,
OSER1, GTF2B, VPS4B, CDK7, TCTN3, SLAMF1, SPTY2D1, MAFF, NOL8, S100A10, AEN, RYBP, RPL12, SF3A3, MLXIP, ARHGEF34P, N4BP1, MCL1, NCBP2, GNPDA1, MCTS2, UBE2Z, PTRH2, UTP18, ARPC3,
EPHA2, CCN1, NIPAL1, DERL2, YWHAH, NSUN2, FGFRL1, EEF1B2, KATNA1, CLINT1, XPO6, PABPC1L, PTP4A1, ISG20L2, ABL1, CA13, ATP6V1B2, SEC61B, CCDC174, MARS1, NIFK, PTPRF, SIRT7, IL11, SMG9,
HDAC7, DDX55, CCL11, WDR45B, SPSB1, LRRC8E, PPARD, MAPK7, ZNF473, TNFRSF12A, GTPBP4, PLAU, TAF5, ADAM19, CSF3, CLIP3, RCOR1, CD200, PDIA3, MIS12, MAMLD1, VAV2, YTHDF1, ZNF558, GCH1,
TRAF5, SLC37A3, KLF10, GANAB, XRN2, SSR2, NKRF, CDC42EP1, GTF2H1, RPN2, SACK1G, TATDN2, ZW10, WIPF2, BCL10, GARS1, KLF6, PTPRH, ACTL6A, AP1AR, MPZL1, TULP3, PIGA, ARL13B, TPM4,
UPP1, TNFAIP6, ZNF561, CLIC1, UBP1, CYFIP1, PIP5K1A, SLC20A1, EDEM1, WDFY1, RRBP1, OSBPL3, ANKRD11, SH2D5, OSTC, RAB17, TOR1A, DNAJA1, FTSJ1, POGLUT2, AIRIM, IFT52, DCTD, PAWR, ARL4A,
PGM3, POLR3C, ARHGEF26, ABHD17C, RP2, CCT2, DYNLT3, ABI1, RUNX1, RNF4, TP53, COA7, CENPT, BUD31, PAPSS1, PICALM, TBC1D2, NFYA, IPO4, NUDCD1, AREG, IFFO2, CCNG2, SMAD3, UGCG

Transcription factor: KLF5 (KLF transcription factor 5)
